Organism: Homo sapiens
Source: miEAA, NPInter mature

microRNAs (5):
hsa-miR-1197, hsa-miR-1224-3p, hsa-miR-186-3p, hsa-miR-6835-3p, hsa-miR-760

microRNA set: SLC35E2B
